Organism: Homo sapiens
Source: miEAA, miRBase Seed family mature

microRNAs (1):
- hsa-miR-3667-5p

microRNA set: AAGACCC
